Organism: Pseudomonas aeruginosa PAO1
Source: iModulonDB, dataset precise364
Method: independent component analysis of an RNA expression compendium
Expression variance explained: 0.93%

Member genes:
- PA4220: hypothetical protein
- pchG (PA4224): pyochelin biosynthetic protein PchG [Secondary metabolites biosynthesis, transport, and catabolism]
- PA4218: transporter [Amino acid transport and metabolism]
- PA4219: hypothetical protein [Function unknown]
- fptA (PA4221): Fe(III)-pyochelin outer membrane receptor [Inorganic ion transport and metabolism]
- PA4222: ABC transporter ATP-binding protein [Defense mechanisms]
- PA4223: ABC transporter ATP-binding protein [Defense mechanisms]
- pchF (PA4225): pyochelin synthetase [Secondary metabolites biosynthesis, transport, and catabolism]
- pchE (PA4226): dihydroaeruginoic acid synthetase [Secondary metabolites biosynthesis, transport, and catabolism]
- pchD (PA4228): 2,3-dihydroxybenzoate-AMP ligase [Secondary metabolites biosynthesis, transport, and catabolism]
- pchC (PA4229): pyochelin biosynthetic protein PchC [Secondary metabolites biosynthesis, transport, and catabolism]
- pchB (PA4230): isochorismate-pyruvate lyase [Amino acid transport and metabolism]
- pchA (PA4231): salicylate biosynthesis isochorismate synthase [Coenzyme transport and metabolism]

iModulon: PchR iModulon
Regulator: PchR
Function: Pyochelin synthesis
Category: Biosynthetic Gene Cluster
Overlap with the known regulon: precision 69%, recall 100%
